# transport

Organism: Candidozyma auris
Source: Gene Ontology annotations
Aspect: biological process
Further genes annotated only to more specific terms: 823
Evidence codes: IEA electronic annotation

The directed movement of substances (such as macromolecules, small molecules, ions) or cellular components (such as complexes and organelles) into, out of or within a cell, or between cells, or within a multicellular organism by means of some agent such as a transporter or a transporter complex, a pore or a motor protein.

Genes annotated directly: acts upstream of or within, IEA (75):
CJI97_000039, CJI97_000045, CJI97_000104, CJI97_000167, CJI97_000244, CJI97_000332, CJI97_000434, CJI97_000444, CJI97_000449, CJI97_000459, CJI97_000479, CJI97_000757, CJI97_000946, CJI97_001242, CJI97_001481, CJI97_001551, CJI97_001556, CJI97_001583, CJI97_001635, CJI97_001779, CJI97_001785, CJI97_001823, CJI97_001933, CJI97_001987, CJI97_001995,
CJI97_002000, CJI97_002114, CJI97_002258, CJI97_002334, CJI97_002335, CJI97_002385, CJI97_002560, CJI97_002625, CJI97_002626, CJI97_002719, CJI97_002759, CJI97_002844, CJI97_002914, CJI97_002957, CJI97_002975, CJI97_003027, CJI97_003036, CJI97_003081, CJI97_003112, CJI97_003120, CJI97_003288, CJI97_003398, CJI97_003600, CJI97_003696, CJI97_003738,
CJI97_003765, CJI97_003808, CJI97_003880, CJI97_003903, CJI97_003905, CJI97_004000, CJI97_004252, CJI97_004387, CJI97_004494, CJI97_004516, CJI97_004555, CJI97_004563, CJI97_004726, CJI97_004734, CJI97_004841, CJI97_004913, CJI97_004997, CJI97_005044, CJI97_005094, CJI97_005152, CJI97_005208, CJI97_005373, CJI97_005443, CJI97_005458, CJI97_005706

Identifier: GO:0006810
Parent terms: is a establishment of localization
Child terms with annotated genes: monoatomic ion transport (111); amino acid transport (20); lipid transport (15); protein transport (189); gas transport (3); inorganic anion transport (12); organophosphate ester transport (19); peptide transport (6); organic acid transport (9); organic hydroxy compound transport (1); vesicle-mediated transport (143); one-carbon compound transport (2); xenobiotic transport (15); secretion (6); intracellular transport (215); vitamin transport (3); transmembrane transport (515); nitrogen compound transport (54); sulfur compound transport (4); import into cell (36); microtubule-based transport (8); export from cell (20); carbohydrate derivative transport (9)
